Organism: Danio rerio
Source: FishEnrichr library Phenotype GeneRIF Predicted zscore
Set type: genes predicted for the term from their co-expression with genes already linked to it

Genes (110):
- ctsk (cathepsin K)
- ahctf1 (AT-hook containing transcription factor 1)
- sass6 (SAS-6 centriolar assembly protein)
- tgfb3 (transforming growth factor, beta 3)
- ajuba (ajuba LIM protein)
- myh9a (myosin, heavy chain 9a, non-muscle)
- vclb (vinculin b)
- abcc6a (ATP binding cassette subfamily C member 6a)
- ca15b (carbonic anhydrase 15b)
- myo1cb (myosin Ic, paralog b)
- enpp2 (ectonucleotide pyrophosphatase/phosphodiesterase 2)
- gna12a (G protein subunit alpha 12a)
- cdh1 (cadherin 1, type 1, E-cadherin (epithelial))
- rock2a (rho-associated, coiled-coil containing protein kinase 2a)
- tnpo2a (transportin 2a)
- itgav (integrin subunit alpha V)
- tmprss4a (transmembrane serine protease 4a)
- jupa (junction plakoglobin a)
- pard6gb (par-6 family cell polarity regulator gamma b)
- kank2 (KN motif and ankyrin repeat domains 2)
- ednraa (endothelin receptor type Aa)
- twist3 (twist3)
- acvrl1 (activin A receptor like type 1)
- klf6a (KLF transcription factor 6a)
- fn1b (fibronectin 1b)
- ccdc80 (coiled-coil domain containing 80)
- ism1 (isthmin 1)
- col1a1a (collagen, type I, alpha 1a)
- ctnna1 (catenin alpha 1)
- pdgfrb (platelet-derived growth factor receptor, beta polypeptide)
- notch2 (notch receptor 2)
- kitlga (kit ligand a)
- fn1a (fibronectin 1a)
- cavin1b (caveolae associated protein 1b)
- dlx3b (distal-less homeobox 3b)
- wls (Wnt ligand secretion mediator)
- top2a (DNA topoisomerase II alpha)
- plk1 (polo-like kinase 1 (Drosophila))
- mylipa (myosin regulatory light chain interacting protein a)
- tjp3 (tight junction protein 3)
- caprin2 (caprin family member 2)
- mdka (midkine a)
- csnk1da (casein kinase 1, delta a)
- pdgfra (platelet-derived growth factor receptor, alpha polypeptide)
- lmx1ba (LIM homeobox transcription factor 1, beta a)
- nus1 (NUS1 dehydrodolichyl diphosphate synthase subunit)
- aqp3a (aquaporin 3a)
- lnx2b (ligand of numb-protein X 2b)
- yap1 (Yes1 associated transcriptional regulator)
- jag1b (jagged canonical Notch ligand 1b)
- brca2 (BRCA2 DNA repair associated)
- flii (FLII actin remodeling protein)
- cd2ap (CD2 associated protein)
- cnp (2',3'-cyclic nucleotide 3' phosphodiesterase)
- mmp2 (matrix metallopeptidase 2)
- adgra2 (adhesion G protein-coupled receptor A2)
- rnf213a (ring finger protein 213a)
- jmjd6 (jumonji domain containing 6, arginine demethylase and lysine hydroxylase)
- plxnb2a.1 (plexin b2a, tandem duplicate 1)
- slc25a25a (solute carrier family 25 member 25a)
- dnmt1 (DNA methyltransferase 1)
- buc (bucky ball)
- pak4 (p21 protein (Cdc42/Rac)-activated kinase 4)
- dpt (dermatopontin)
- epcam (epithelial cell adhesion molecule)
- tp63 (tumor protein p63)
- fgfr1a (fibroblast growth factor receptor 1a)
- il6st (interleukin 6 cytokine family signal transduce)
- foxc1b (forkhead box C1b)
- rbpja (recombination signal binding protein for immunoglobulin kappa J region a)
- itga5 (integrin subunit alpha 5)
- angptl2b (angiopoietin like 2b)
- serpine1 (serpin peptidase inhibitor, clade E (nexin, plasminogen activator inhibitor type 1), member 1)
- irag2 (inositol 1,4,5-triphosphate receptor associated 2)
- mmp14a (matrix metallopeptidase 14a (membrane-inserted))
- itga8 (integrin subunit alpha 8)
- prdm5 (PR domain containing 5)
- foxc1a (forkhead box C1a)
- col1a1b (collagen, type I, alpha 1b)
- dock1 (dedicator of cytokinesis 1)
- svep1 (sushi, von Willebrand factor type A, EGF and pentraxin domain containing 1)
- itga6b (integrin subunit alpha 6b)
- ncapd2 (non-SMC condensin I complex, subunit D2)
- bmb (brambleberry)
- piezo1 (piezo type mechanosensitive ion channel component 1 (Er blood group))
- mmp11b (matrix metallopeptidase 11b)
- runx2b (RUNX family transcription factor 2b)
- creb3l2 (cAMP responsive element binding protein 3 like 2)
- st14a (ST14 transmembrane serine protease matriptase a)
- cyp26b1 (cytochrome P450 family 26 subfamily B member 1)
- kif11 (kinesin family member 11)
- hapln1a (hyaluronan and proteoglycan link protein 1a)
- sox19b (SRY-box transcription factor 19b)
- ltbp3 (latent transforming growth factor beta binding protein 3)
- mmp15a (matrix metallopeptidase 15a)
- and1 (actinodin1)
- cdon (cell adhesion associated, oncogene regulated)
- lum (lumican)
- cfl1l (cofilin 1 (non-muscle), like)
- timp2a (TIMP metallopeptidase inhibitor 2a)
- itpr3 (inositol 1,4,5-trisphosphate receptor, type 3)
- itgb1a (integrin subunit beta 1a)
- loxa (lysyl oxidase a)
- cav1 (caveolin 1)
- ehd1b (EH domain containing 1b)
- adgrg6 (adhesion G protein-coupled receptor G6)
- loxl3b (lysyl oxidase like 3b)
- col12a1b (collagen, type XII, alpha 1b)
- sparc (secreted protein, acidic, cysteine-rich (osteonectin))
- sulf1 (sulfatase 1)

Gene set: actin filament reorganization
